Gene set: intermediate stratum of the VAP
Species: Mus musculus
Database: Enrichr library Allen Brain Atlas
Set type: genes expressed above or below the brain average in a brain structure
Resource: http://www.brain-map.org/

Up-regulated or higher (301):
Hinfp, Chchd6, Brd8, Armc7, Snrnp27, Poc1a, Bdh2, Trhr, Kcnv2, Slco3a1, Fyco1, Col23a1, Exoc7, Plscr3, Otulinl, Glce, Eif4e3, Ube2a, Mrps5, Crb1, Cpa3, Nr2f1, Ppm1m, Mdp1, Galnt11,
Rax, Acvr2a, Trpc4ap, Hnf1b, Ino80, Kcnc4, Higd1b, Otof, Lypd1, Csrnp2, Metap1d, Ikbkb, Ssr3, Scyl1, Pnrc2, Usp16, Ppp1r7, Heatr1, Tfpt, Meig1, Shmt1, Thap2, Meaf6, Hemk2, Pip5k1b,
Dnajc16, Thra, Lsm12, Fem1a, Itga4, Fam110c, Pex5, Eefsec, Mrps31, Bcorl1, Cnot9, C10ORF35, Prg2, C19ORF44, Epcam, Thbs3, Gps2, Usp10, Usp24, C18ORF21, KIAA1598, Slc2a3, Nle1, Tpp1, Tmem120b,
Plekhf2, Mrpl27, Fance, Tmem39b, Chmp2b, Cdh16, ZNF395, Ppp2ca, Saa1, Cdkn2c, Nkain2, Ulbp1, Tmlhe, Ccdc83, Ilf2, Edf1, Mip, Riok3, Commd10, Traf1, Tprg1, Ankle2, Ap2m1, Zfp346, Macrod2,
Ern2, Crhr2, Zxdc, Zdhhc6, Podnl1, Fbf1, Pcyox1, Ttc14, Des, Smpd4, Sbsn, Smoc1, Stc2, Pcsk9, Gpr85, Slc25a43, Rsrc1, Pkig, Chd2, LOC102723545, MZT2A, Lime1, Uhrf2, Slc4a10, Kdm4b,
Arhgap19, Tek, Oxtr, Camk2d, Nectin1, Omg, Ywhab, Fam162a, Kctd6, Lmo7, Spryd4, Ptdss2, Prokr2, Abhd14b, Rcan1, Serp2, Epn2, Abhd16a, Ddx39a, Gabrb1, Grhl1, Pcdh18, Ppox, Zfp148, Mmrn1,
Plcz1, Sstr1, Rmnd1, Tex10, Dmwd, Cxcl16, Zfp647, Dner, Haus8, Lhfpl1, L2hgdh, Vps4a, Foxj3, Lamb3, Dhrs11, Btk, Pde3b, Pard6b, Polr2k, Kif23, Grin3a, Rdh12, Chek1, Cdh4, Blcap,
Alg14, Tomm6, Rnf121, Gtf2f2, Armc9, Aspdh, Dnajb12, Ptpn1, Eipr1, Myh11, Mios, Zfp706, Arhgef7, Necab2, Fbxl6, Tmem9, Ptpn6, Gas1, Pde9a, Picalm, Dsc3, Ucp2, Eif2b2, Gmfb, Washc1,
Crim1, Wtip, Crtc2, Cbx3, Tceal9, Dyrk1a, Parp14, Xrcc6, P2ry12, Krt23, Snu13, Gnpat, Cbx5, Txndc11, Chic2, Esr1, Prr3, Zdhhc5, Hip1, Filip1, Adgrl2, Glt8d1, Myh4, Cyb5b, Sptlc1,
N4bp2l1, Entpd6, Rfx3, Vps16, B4galt6, Cdrt4, Dus1l, Ascc2, C9ORF85, Dcaf7, Auts2, Prph2, Prph, Prkcz, Pcgf6, Tox3, Crnkl1, Negr1, Zhx1, Rreb1, Bnc1, Trmt5, Cnot1, Rbfox1, Ptrh2, Fgd2,
Cmbl, Eif2ak3, Bcl2l2, Sec61a2, Clspn, Xpo7, Flt1, Slc16a14, Vkorc1l1, Wdr74, Cep55, Slc6a6, Ptx3, Cmtm4, Klk9, Pkp1, Armc8, Ccdc42, Rab27a, Rfx1, Kcnk13, Pak3, Lman2l, Calhm5, Hps1,
Egln2, Vps11, Stim1, Kif18a, Cd209a, Scn5a, Lpl, Oma1, Pnmt, Marcksl1, Nras, Coch, Six1, Efna1, Pcgf1, Tfcp2, Ilkap, Top2b, Gmip, Ripply3, Atg10, Kctd4, Angel2, Bcat2, Ppm1g

Down-regulated or lower (300):
Or10j5, Cd3g, Gngt1, Scn1a, Cfh, Odam, Plcb4, Tjp2, Usp42, Npc1, Cryba2, Lgi3, Tmem171, Stk33, Hcn2, Ern1, Dlec1, Ttll10, S100a4, LOC101929469, Ltc4s, Pmp22, Tymp, Cavin4, Trmu,
Ugt8a, Lypla1, Kcnj10, Ccdc120, Dnajc5b, ZNF567, Tektl1, Ntn4, Rasa4, Hjurp, C2ORF44, Slc2a2, Mcm8, Hacl1, Fermt3, Uba7, Lrch2, Sema3d, Deptor, Opalin, Cenpo, Actr5, Or52l1, Cib3, FAM205A,
Or51e1, Ccdc61, Tifa, Ptgds, Ccr4, Septin7, Ccr10, ZNF251, Arhgef10l, C17ORF89, Sorbs3, Uqcr10, Nudcd1, Gsr, Plod1, Sufu, Tprkb, Cldn22, Nup54, Crbn, Enpep, Cib1, Phactr4, Pals2, Pappa2,
Zic5, Pkn3, Ephb1, Mrps11, Gp2, Mul1, G6pdx, Tmem95, Padi2, Fan1, Akap12, Rbpjl, Mboat1, Prdx4, Ppm1n, Chchd7, Stk24, Slc25a15, Pom121l2, Cubn, Ptpn13, Cd300lg, Mog, Bcl6b, Srebf1,
Psat1, Nanos3, Agtrap, Rinl, Tjp3, Cdr2, Kifc3, Paqr8, Nr1h2, Llgl1, Plce1, Sema7a, Hivep1, Nmral1, Kbtbd12, Rdh14, Cd109, Pram1, Rassf4, Itfg2, Kcnj8, Cyp27a1, Tstd2, Prpsap2, Ctdsp1,
Anxa5, A4galt, Mkrn3, Ppie, Itgb1bp1, Tspan8, Neil1, Rtn4ip1, Vwf, Adss1, Lsm5, Gsdme, Or52b4, Grm6, Ttk, Clec4d, Ndrg1, Emb, Acadl, Fam78b, ZNF804B, TRIM6-TRIM34, Pex13, Ppard, Pus7l,
Tmem67, Itga7, Snx19, Fads6, Klk6, Paqr5, Or4n5, ERVFRD-1, Dtwd2, Slain2, Glb1l, Gtpbp8, Aspa, Nif3l1, SERPINB1, Obscn, Gpx2, Slc25a39, Ttf2, Letm2, Plscr5, Mier1, Awat2, Cd55, Lpcat1,
Zscan5b, Lrg1, Gsn, Sp1, Msl1, Casp8, SLC35E2B, Zfp608, Ube2u, Map7d3, Prdx1, Pym1, Kif13a, Fancc, Baz2b, Timm10, Gpr107, Ptgfr, Cd151, Acss2, Dscc1, Phlpp1, Cldn11, Ppp1r14a, Tpo,
Arrdc5, Serpinf1, Septin4, Sox13, Apeh, Zcchc17, Magea10, Rad50, Lrrtm2, Ociad1, Lrig3, Gnb3, Cldn12, Tsc22d3, LOC101928991, Lpar6, Alpi, Patl2, Slc16a1, Adamtsl3, Nus1, Stxbp3, Col11a2, C9ORF69, Fbxo32,
Carmil1, Pak4, Noxa1, Ndufb5, Fn3k, Samd10, Ncf4, Tpra1, Isca2, Cdc50b, Art3, Lgi4, Epyc, Ptger1, C9orf72, Rbms1, Kcnh8, Zan, C16ORF13, Clec14a, Gtse1, C2ORF88, Msi1, Eya4, Clvs1,
Pilra, Fam170a, Pls1, Or4k5, Rnf144a, Lgals3bp, Urod, Arhgef10, Or10q1, Fmnl3, Iah1, Hspg2, Tonsl, Ca14, Nags, Clec5a, Cyb5d1, Plin3, Lrrc8c, Gatm, Hemgn, Col4a5, Cebpg, Cdx4, Slc38a2,
Vsig10l, Fmo3, Disp1, Spesp1, Gramd2b, Psmb9, Tubb1, Fam163a, Ostf1, Hadhb, Klf15, Pdcl2, Klc4, H1f6, Nrip2, Pptc7, Cdr2l, Rab37, Pdp2, Il17re, Metrn, LOC102723903, Hormad1, Dnajc25, Pdcd1
